Compound: FRAMYCETIN
Species: Homo sapiens
Database: DGIdb

Targets (8):
- GYPA (glycophorin A (MNS blood group)): NCI
- MRPL36 (mitochondrial ribosomal protein L36): inhibitor; ChEMBL
- MT-ND1 (mitochondrially encoded NADH dehydrogenase 1): PharmGKB
- MT-RNR1 (mitochondrially encoded 12S RNA): PharmGKB
- PIK3CG (phosphatidylinositol-4,5-bisphosphate 3-kinase catalytic subunit gamma): NCI
- RLN2 (relaxin 2): NCI
- RPSA (ribosomal protein SA): inhibitor; ChEMBL
- SLC2A4 (solute carrier family 2 member 4): NCI
